microRNA set: L-xylitol catabolic process (GO:0051160)
Species: Homo sapiens
Database: miEAA, GO Annotations indirect mature

microRNAs (54):
- hsa-miR-10a-5p
- hsa-miR-1237-3p
- hsa-miR-1248
- hsa-miR-1285-3p
- hsa-miR-1470
- hsa-miR-148a-3p
- hsa-miR-148b-3p
- hsa-miR-152-3p
- hsa-miR-214-5p
- hsa-miR-216a-5p
- hsa-miR-216b-5p
- hsa-miR-24-3p
- hsa-miR-302a-5p
- hsa-miR-302c-3p
- hsa-miR-3187-5p
- hsa-miR-345-5p
- hsa-miR-3622b-5p
- hsa-miR-378a-5p
- hsa-miR-3945
- hsa-miR-4253
- hsa-miR-4264
- hsa-miR-4284
- hsa-miR-4469
- hsa-miR-4667-3p
- hsa-miR-4722-3p
- hsa-miR-4797-3p
- hsa-miR-483-3p
- hsa-miR-484
- hsa-miR-516a-3p
- hsa-miR-516b-3p
- hsa-miR-5189-5p
- hsa-miR-5193
- hsa-miR-520f-3p
- hsa-miR-612
- hsa-miR-6514-3p
- hsa-miR-660-3p
- hsa-miR-6727-3p
- hsa-miR-6747-3p
- hsa-miR-6749-3p
- hsa-miR-6778-3p
- hsa-miR-6791-3p
- hsa-miR-6811-3p
- hsa-miR-6817-3p
- hsa-miR-6829-3p
- hsa-miR-6836-3p
- hsa-miR-6847-3p
- hsa-miR-6860
- hsa-miR-6862-5p
- hsa-miR-6873-3p
- hsa-miR-7110-3p
- hsa-miR-7162-5p
- hsa-miR-9-3p
- hsa-miR-942-5p
- hsa-miR-98-5p
